# Aluminum Oxide

Organism: Homo sapiens
Source: Harmonizome dataset CTD Gene-Chemical Interactions
Set type: chemical
Association: gene-chemical associations by manual literature curation
Measurement: association by literature curation

Genes (14):
CCL2, COL1A1, CSF2, ICAM1, IL1B, IL6, ITGA5, ITGB1, PTK2, SELE, SHC1, SPP1, TNF, VCAM1

Link: http://ctdbase.org/detail.go?type=chem&acc=D000537
